GO term: mitochondrial alanyl-tRNA aminoacylation
Species: Danio rerio
Database: Gene Ontology annotations
Description: The process of coupling alanine to alanyl-tRNA in a mitochondrion, catalyzed by alanyl-tRNA synthetase. In tRNA aminoacylation, the amino acid is first activated by linkage to AMP and then transferred to either the 2'- or the 3'-hydroxyl group of the 3'-adenosine residue of the tRNA.
Identifier: GO:0070143
Parent terms: is a alanyl-tRNA aminoacylation; is a tRNA aminoacylation for mitochondrial protein translation
Aspect: biological process
Evidence codes: IBA biological aspect of ancestor; IMP mutant phenotype

Genes annotated directly (2):
- gtpbp3 (GTP binding protein 3, mitochondrial): acts upstream of or within, IMP PMID:30916346
- aars2 (alanyl-tRNA synthetase 2, mitochondrial (putative)): involved in, IBA
